# autosomal dominant intellectual developmental disorder 6

Organism: Rattus norvegicus
Source: Alliance of Genome Resources disease annotations
Evidence codes: IEA electronic annotation

An autosomal dominant intellectual developmental disorder that has material basis in an autosomal dominant mutation of the GRIN2B gene on chromosome 12p13.1.

Associated genes (1):
- Grin2b (glutamate ionotropic receptor NMDA type subunit 2B): implicated via orthology, IEA based on GRIN2B (Hsa)

Identifier: DOID:0070036
Synonyms: autosomal dominant intellectual developmental disorder 6, with or without seizures; autosomal dominant mental retardation 6; autosomal dominant mental retardation 6, with or without seizures; autosomal dominant non-syndromic intellectual disability 6; INTELLECTUAL DISABILITY, AUTOSOMAL DOMINANT 6; MRD6
Parent terms: is a autosomal dominant intellectual developmental disorder; is a visual epilepsy
